Organism: Homo sapiens
Source: miEAA, NPInter precursor

microRNAs (4):
hsa-mir-107, hsa-mir-137, hsa-mir-6838, hsa-mir-98

microRNA set: SLC2A8
